PIP2(16:0/20:4(8Z,11Z,14Z,17Z))
Homo sapiens, Harmonizome dataset HMDB Metabolites of Enzymes

Link: http://www.hmdb.ca/metabolites/HMDB10044
Set type: metabolite
Association: protein-metabolite associations by manual literature curation
Measurement: association by literature curation

Genes (80):
- ACAP1 (ArfGAP with coiled-coil, ankyrin repeat and PH domains 1)
- ASAP1 (ArfGAP with SH3 domain, ankyrin repeat and PH domain 1)
- ATP10A (ATPase phospholipid transporting 10A (putative))
- ATP10B (ATPase phospholipid transporting 10B (putative))
- ATP10D (ATPase phospholipid transporting 10D (putative))
- ATP11A (ATPase phospholipid transporting 11A)
- ATP11B (ATPase phospholipid transporting 11B (putative))
- ATP11C (ATPase phospholipid transporting 11C (ATP11C blood group))
- ATP8A1 (ATPase phospholipid transporting 8A1)
- ATP8A2 (ATPase phospholipid transporting 8A2)
- ATP8B1 (ATPase phospholipid transporting 8B1)
- ATP8B2 (ATPase phospholipid transporting 8B2)
- ATP8B3 (ATPase phospholipid transporting 8B3)
- ATP8B4 (ATPase phospholipid transporting 8B4 (putative))
- ATP9A (ATPase phospholipid transporting 9A)
- CAVIN2 (caveolae associated protein 2)
- INPP5D (inositol polyphosphate-5-phosphatase D)
- INPPL1 (inositol polyphosphate phosphatase like 1)
- PIGA (phosphatidylinositol glycan anchor biosynthesis class A)
- PIGB (phosphatidylinositol glycan anchor biosynthesis class B)
- PIGC (phosphatidylinositol glycan anchor biosynthesis class C)
- PIGF (phosphatidylinositol glycan anchor biosynthesis class F)
- PIGG (phosphatidylinositol glycan anchor biosynthesis class G (EMM blood group))
- PIGH (phosphatidylinositol glycan anchor biosynthesis class H)
- PIGL (phosphatidylinositol glycan anchor biosynthesis class L)
- PIGM (phosphatidylinositol glycan anchor biosynthesis class M)
- PIGN (phosphatidylinositol glycan anchor biosynthesis class N)
- PIGO (phosphatidylinositol glycan anchor biosynthesis class O)
- PIGQ (phosphatidylinositol glycan anchor biosynthesis class Q)
- PIGS (phosphatidylinositol glycan anchor biosynthesis class S)
- PIGT (phosphatidylinositol glycan anchor biosynthesis class T)
- PIGU (phosphatidylinositol glycan anchor biosynthesis class U)
- PIGV (phosphatidylinositol glycan anchor biosynthesis class V)
- PIGW (phosphatidylinositol glycan anchor biosynthesis class W)
- PIGX (phosphatidylinositol glycan anchor biosynthesis class X)
- PIGY (phosphatidylinositol glycan anchor biosynthesis class Y)
- PIGZ (phosphatidylinositol glycan anchor biosynthesis class Z (Gwada blood group))
- PIK3C3 (phosphatidylinositol 3-kinase catalytic subunit type 3)
- PIK3CA (phosphatidylinositol-4,5-bisphosphate 3-kinase catalytic subunit alpha)
- PIK3CB (phosphatidylinositol-4,5-bisphosphate 3-kinase catalytic subunit beta)
- PIK3CD (phosphatidylinositol-4,5-bisphosphate 3-kinase catalytic subunit delta)
- PIK3CG (phosphatidylinositol-4,5-bisphosphate 3-kinase catalytic subunit gamma)
- PIP4P1 (phosphatidylinositol-4,5-bisphosphate 4-phosphatase 1)
- PIP4P2 (phosphatidylinositol-4,5-bisphosphate 4-phosphatase 2)
- PISD (phosphatidylserine decarboxylase)
- PITPNA (phosphatidylinositol transfer protein alpha)
- PITPNB (phosphatidylinositol transfer protein beta)
- PITPNC1 (phosphatidylinositol transfer protein cytoplasmic 1)
- PITPNM1 (phosphatidylinositol transfer protein membrane associated 1)
- PITPNM2 (phosphatidylinositol transfer protein membrane associated 2)
- PITPNM3 (PITPNM family member 3)
- PLA1A (phospholipase A1 member A)
- PLCB1 (phospholipase C beta 1)
- PLCB2 (phospholipase C beta 2)
- PLCB3 (phospholipase C beta 3)
- PLCB4 (phospholipase C beta 4)
- PLCD1 (phospholipase C delta 1)
- PLCD3 (phospholipase C delta 3)
- PLCD4 (phospholipase C delta 4)
- PLCE1 (phospholipase C epsilon 1)
- PLCG1 (phospholipase C gamma 1)
- PLCG2 (phospholipase C gamma 2)
- PLCH1 (phospholipase C eta 1)
- PLCH2 (phospholipase C eta 2)
- PLCXD1 (phosphatidylinositol specific phospholipase C X domain containing 1)
- PLCXD2 (phosphatidylinositol specific phospholipase C X domain containing 2)
- PLCXD3 (phosphatidylinositol specific phospholipase C X domain containing 3)
- PLCZ1 (phospholipase C zeta 1)
- PLEKHA8 (pleckstrin homology domain containing A8)
- PLSCR1 (phospholipid scramblase 1)
- PLSCR2 (phospholipid scramblase 2)
- PLSCR3 (phospholipid scramblase 3)
- PLSCR4 (phospholipid scramblase 4)
- PLSCR5 (phospholipid scramblase family member 5)
- PLTP (phospholipid transfer protein)
- PREX1 (phosphatidylinositol-3,4,5-trisphosphate dependent Rac exchange factor 1)
- PTDSS1 (phosphatidylserine synthase 1)
- PTDSS2 (phosphatidylserine synthase 2)
- PTEN (phosphatase and tensin homolog)
- TPTE2 (transmembrane phosphoinositide 3-phosphatase and tensin homolog 2)
